# decreased endocochlear potential

Organism: Mus musculus (genes given as human orthologs)
Source: Harmonizome dataset MPO Gene-Phenotype Associations
Set type: phenotype
Association: gene-phenotype associations from phenotyping studies of knockout mice
Measurement: association by various assays depending on phenotype

reduction of the electrical potential difference between the endolymphatic and perilymphatic compartments of the cochlea (Mammalian Phenotype Ontology, MP_0004411)

Genes (11):
CLDN11 GJB6 GRID1 FGFR1 SLC4A11 SLC12A6 FBXO11 TYRP1 SCARB2 SLC26A4 POU3F4

Link: http://www.informatics.jax.org/searches/Phat.cgi?id=MP:0004411
